HOXC12 (Homo sapiens): relations recorded in curated interaction databases

HOXC12 interacts with KLHL21 (BioGRID) [PMID 33961781]; PSMG3 (BioGRID) [PMID 33961781]; SORL1 (BioGRID) [PMID 33961781]; SUPT16H (BioGRID) [PMID 33961781]; XPNPEP1 (BioGRID) [PMID 33961781].